# TRIFLUOPERAZINE HYDROCHLORIDE

Organism: Homo sapiens
Source: DGIdb

Targets (11):
- MPHOSPH8 (M-phase phosphoprotein 8): DTC
- DRD3 (dopamine receptor D3): inhibitor; ChEMBL
- BAZ2B (bromodomain adjacent to zinc finger domain 2B): DTC
- HTR2C (5-hydroxytryptamine receptor 2C): inhibitor; ChEMBL
- DRD2 (dopamine receptor D2): inhibitor; ChEMBL
- GMNN (geminin DNA replication inhibitor): DTC
- DRD4 (dopamine receptor D4): inhibitor; ChEMBL
- ATXN2 (ataxin 2): DTC
- HTR2A (5-hydroxytryptamine receptor 2A): inhibitor; ChEMBL
- IDH1 (isocitrate dehydrogenase (NADP(+)) 1): DTC
- KCNH2 (potassium voltage-gated channel subfamily H member 2): DTC
